CTCF 33576154 ChIP-Seq Human HilarLN ProstateCancer (part 2 of 2)
Homo sapiens, Enrichr library ChEA 2022

Study: PMID:33576154
Set type: target genes near binding peaks of a transcription factor in ChIP experiments
Resource: https://maayanlab.cloud/chea3/

Genes, continued:
MS4A6E, MS4A8, MSANTD2, MSL1, MSL2, MSL3, MTA3, MTCH1, MTCL2, MTDH, MTERF1, MTF1, MTFP1, MTFR1, MTHFD1L, MTHFD2, MTHFS, MTIF3, MTMR10, MTMR3, MTMR4, MTMR6, MTMR9, MTRES1, MTSS2,
MTUS1, MUC1, MUC4, MUCL1, MUS81, MXD1, MXI1, MYB, MYC, MYCBPAP, MYCL, MYCN, MYEOV, MYL12A, MYL6, MYLIP, MYLK, MYO10, MYO15B, MYO18A, MYO1B, MYO1D, MYO1F, MYO1H, MYO5B,
MYO7A, MYO9A, MYO9B, MYOCD, MYOF, MYOG, MYRF, MZT2B, N4BP2, N4BP2L2, NAA30, NAA50, NAA60, NAA80, NAAA, NAALADL2, NABP1, NABP2, NADK2, NAE1, NAGK, NAGS, NAMPT, NAP1L1, NAPA,
NAT1, NAT9, NATD1, NBL1, NBN, NBR1, NCALD, NCAM2, NCAPD3, NCAPG2, NCBP3, NCEH1, NCKAP1, NCKIPSD, NCOA2, NCOA5, NCOR2, NDC1, NDRG1, NDST2, NDUFA11, NDUFA6, NDUFA7, NDUFAB1, NDUFAF3,
NDUFAF4, NDUFAF6, NDUFB10, NDUFB11, NDUFB6, NDUFB7, NDUFB9, NDUFS7, NDUFS8, NDUFV1, NECAB2, NECAB3, NECAP2, NECTIN1, NECTIN2, NEDD4L, NEK5, NEK7, NELFA, NELFB, NEMF, NES, NETO2, NEURL3, NFASC,
NFATC1, NFATC4, NFE2, NFE2L2, NFE2L3, NFIB, NFKB2, NFKBIA, NFKBIE, NFU1, NGDN, NGFR, NGLY1, NHEJ1, NHLRC1, NIP7, NIPAL3, NIPSNAP2, NKAIN2, NKD2, NKIRAS2, NLE1, NLK, NLRC5, NLRX1,
NMB, NME1, NME2, NMUR1, NOB1, NOC3L, NOG, NOL11, NOL4L, NOL6, NOL7, NOL9, NOM1, NOP2, NOP53, NOTUM, NOX5, NOXA1, NPAS1, NPAS3, NPBWR1, NPC1, NPC2, NPDC1, NPFF,
NPHP4, NPLOC4, NPPC, NPR1, NPR2, NPY1R, NR1D1, NR1D2, NR1H3, NR2C1, NR2F1, NR2F6, NR3C1, NR3C2, NR4A1, NR4A3, NR6A1, NRARP, NRDE2, NRF1, NRG1, NRIP1, NRN1L, NRP2, NRXN2,
NSA2, NSD1, NSD2, NSFL1C, NSMCE2, NSMCE4A, NSUN4, NT5C, NTAN1, NTHL1, NTMT1, NTRK1, NUAK2, NUBP2, NUCB1, NUDT14, NUDT16, NUDT16L1, NUDT17, NUDT18, NUDT2, NUDT3, NUDT8, NUF2, NUFIP2,
NUMB, NUP133, NUP205, NUP43, NUP58, NUP62, NUP85, NUP93, NUPR1, NUS1, NUTM1, NXF1, NXN, NXPH3, NXT1, NYAP1, OAT, OBSL1, OCEL1, OCIAD2, ODC1, ODR4, OGFOD3, OIP5, OLFM1,
OLFM2, OLFML3, OMA1, ONECUT1, OPA1, OPHN1, OPN5, OR2H2, OR2L13, ORAI1, ORAI2, OS9, OSBP, OSBP2, OSBPL3, OSBPL6, OSBPL8, OSGIN1, OSGIN2, OSR2, OTUD3, OVCA2, OVCH2, OXR1, OXTR,
P2RX4, P2RY11, P3H3, P3H4, P4HA1, P4HB, P4HTM, PABPC1, PABPC4, PABPN1, PACS1, PAFAH2, PAG1, PAGR1, PAIP1, PAIP2, PAK2, PAK4, PAK6, PALM, PAM16, PAN2, PAPOLA, PARL, PARM1,
PARP1, PARP10, PARP14, PARP16, PARP3, PARP6, PATL2, PATZ1, PAWR, PAX2, PAXIP1, PBLD, PCBD2, PCBP2, PCCB, PCDH1, PCDH12, PCDH7, PCDH8, PCDHA10, PCDHA13, PCDHA3, PCDHA4, PCDHAC1, PCDHB10,
PCDHB13, PCDHB2, PCDHB3, PCDHB4, PCDHB8, PCDHGB1, PCDHGB2, PCK2, PCM1, PCMT1, PCMTD2, PCNA, PCNP, PCNT, PCNX1, PCNX3, PCNX4, PCP4, PCTP, PCYOX1, PDAP1, PDCD6IP, PDCL3, PDE2A, PDE4A,
PDE4DIP, PDE5A, PDE7A, PDE9A, PDF, PDGFRA, PDGFRL, PDHB, PDIA6, PDK2, PDLIM5, PDLIM7, PDRG1, PDS5A, PDS5B, PDXK, PDZD9, PDZRN3, PEAR1, PEG10, PELI1, PENK, PER1, PERM1, PERP,
PES1, PEX10, PEX11B, PEX26, PEX5, PEX7, PFDN4, PFKFB3, PFKFB4, PFKL, PFN3, PGAM1, PGAP2, PGBD2, PGBD4, PGGHG, PGK1, PGLS, PGM2, PGP, PGRMC2, PHAX, PHETA1, PHF12, PHF7,
PHKG2, PHLDA1, PHLDA2, PHLPP1, PHRF1, PHTF2, PI4K2B, PI4KA, PIAS4, PIEZO1, PIGB, PIGC, PIGH, PIGO, PIGP, PIGV, PIGX, PIGZ, PIK3C2A, PIK3C2B, PIK3R1, PIK3R2, PIK3R3, PIKFYVE, PIM1,
PIM2, PINK1, PINX1, PIP4P1, PIP5K1C, PITPNC1, PITPNM1, PIWIL1, PKM, PKN1, PKN3, PLA2G1B, PLA2G4C, PLA2G6, PLAC9, PLAG1, PLB1, PLBD2, PLCB1, PLCB3, PLCD1, PLCD3, PLCG1, PLCL1, PLCL2,
PLD6, PLEC, PLEKHA2, PLEKHA6, PLEKHA8, PLEKHF2, PLEKHG2, PLEKHG4, PLEKHG5, PLEKHH1, PLEKHH3, PLEKHJ1, PLK1, PLK2, PLK3, PLOD2, PLRG1, PLSCR3, PLXDC1, PLXNB3, PLXNC1, PMEPA1, PMP22, PMPCB, PNPLA2,
PNPLA6, PNPLA8, POC1A, POC1B-GALNT4, POFUT3, POGLUT1, POGLUT2, POLG2, POLM, POLQ, POLR2A, POLR2C, POLR2F, POLR2J, POLR2J3, POLR2M, POLR3A, POLR3B, POLR3E, POLR3G, POLR3H, POM121L2, POMK, POMT2, POP5,
POP7, POR, POU2F1, POU2F3, PPARD, PPARGC1A, PPEF2, PPFIA3, PPFIBP2, PPIA, PPIB, PPIF, PPIL4, PPM1D, PPM1F, PPM1G, PPM1J, PPM1K, PPOX, PPP1CA, PPP1CB, PPP1CC, PPP1R10, PPP1R14B, PPP1R3B,
PPP1R3E, PPP1R9B, PPP2CB, PPP2R3A, PPP2R5B, PPP3CB, PPP4R2, PPP4R3A, PPP5C, PPP6C, PPP6R1, PPP6R2, PPRC1, PPTC7, PPY, PRAME, PRDM15, PRDM4, PRDM8, PRDX2, PRDX5, PRELID1, PREP, PREX1, PRICKLE1,
PRIM2, PRKAA1, PRKAB1, PRKAB2, PRKACA, PRKAG1, PRKAG2, PRKAR2A, PRKCE, PRKCH, PRKCQ, PRKD1, PRKRA, PRKRIP1, PRLR, PRMT1, PRMT3, PRMT5, PRND, PRPF18, PRPF38A, PRPF39, PRPF40B, PRPF6, PRPH,
PRPSAP1, PRR14, PRRC2B, PRRC2C, PRSS12, PRSS22, PRSS27, PRSS35, PRSS48, PRSS56, PRTFDC1, PRUNE1, PSD, PSD3, PSD4, PSMA1, PSMA7, PSMB7, PSMB9, PSMC3IP, PSMD1, PSMD11, PSMD2, PSMD3, PSMD6,
PSMD9, PSME1, PSME3, PSMG2, PSORS1C2, PSRC1, PSTK, PTBP3, PTDSS2, PTGES3, PTGR1, PTK2B, PTK6, PTMA, PTMS, PTP4A1, PTPA, PTPN11, PTPN6, PTPRE, PTPRF, PTPRJ, PTPRK, PTPRM, PTPRT,
PTPRU, PUF60, PURA, PUS10, PUS7, PUS7L, PUSL1, PVRIG, PXK, PXMP4, PXN, PXYLP1, PYGO2, PYM1, PYROXD1, QPCTL, QRICH1, QTRT1, R3HCC1, RAB11FIP1, RAB12, RAB13, RAB1A, RAB23, RAB27A,
RAB2B, RAB32, RAB35, RAB3IP, RAB40B, RAB5B, RAB5IF, RAB6A, RAB8A, RABAC1, RABGEF1, RABGGTA, RABIF, RAC3, RAD23A, RAD51C, RAD51D, RAD52, RADIL, RAI1, RALGAPB, RALGDS, RAMP2, RAN, RANBP2,
RAP2B, RAPGEF1, RAPGEF3, RAPGEF6, RARS1, RASD1, RASD2, RASGEF1B, RASGEF1C, RASGRP1, RASGRP2, RASIP1, RASL11A, RASSF5, RASSF7, RAVER2, RBBP5, RBBP6, RBM15B, RBM17, RBM19, RBM22, RBM25, RBM34, RBM42,
RBM45, RBM48, RBM4B, RBM5, RBMS3, RBPJL, RBPMS, RBX1, RCAN1, RCC1, RCC1L, RCCD1, RCOR3, RDH5, REEP4, REEP5, RELA, RELT, REPS1, RER1, RERG, RET, RETREG2, REV1, REX1BD,
REXO1, RFFL, RFK, RFPL2, RFX1, RFX5, RGL2, RGMA, RGMB, RGPD8, RGS10, RGS2, RGS3, RGS6, RGS9, RHCG, RHEBL1, RHNO1, RHOB, RHOC, RHOF, RHOT1, RHOT2, RHOU, RHOV,
RIDA, RIF1, RILP, RIMKLB, RIN1, RINT1, RIPOR3, RMDN1, RNASE7, RNASEH2A, RNASET2, RND1, RND2, RND3, RNF10, RNF114, RNF123, RNF126, RNF135, RNF14, RNF144A, RNF146, RNF150, RNF187, RNF207,
RNF214, RNF215, RNF216, RNF224, RNF34, RNF41, RNF43, RNF44, RNF7, RNPEP, RNPEPL1, RNPS1, ROBO1, ROBO3, RORC, RP9, RPAP3, RPEL1, RPGR, RPL10A, RPL11, RPL14, RPL15, RPL18A, RPL22,
RPL22L1, RPL23A, RPL24, RPL26, RPL27, RPL29, RPL3, RPL30, RPL32, RPL35A, RPL36, RPL38, RPL39L, RPL5, RPN1, RPN2, RPP14, RPP25L, RPP30, RPP40, RPRM, RPS12, RPS14, RPS15, RPS19BP1,
RPS20, RPS26, RPS29, RPS3, RPS3A, RPS6KA5, RPS6KB2, RPSA, RPUSD1, RRAGA, RRAGB, RRBP1, RRM2, RRP1, RRP8, RSAD1, RSBN1, RSPH3, RSPH6A, RTBDN, RTN1, RTN3, RTN4, RTN4R, RTN4RL2,
RUFY1, RUFY2, RUFY4, RUNDC1, RUNDC3B, RUNX1, RUNX1T1, RUNX3, RUSC1, RUSC2, RXRB, RXYLT1, RYBP, SAAL1, SAC3D1, SACK1D, SACK1H, SACS, SAE1, SALL4, SAMD10, SAMD4B, SAMD5, SARAF, SAT1,
SATB2, SBDS, SCAF11, SCAF8, SCAI, SCAND1, SCAP, SCARA5, SCGB1C1, SCN4B, SCN5A, SCN8A, SCNN1G, SCO2, SCRIB, SCRN1, SCRN2, SDC1, SDCBP2, SDE2, SDF2L1, SDK1, SDR39U1, SDSL, SEC13,
SEC14L5, SEC16A, SEC16B, SEC31B, SECISBP2, SEL1L, SELENOO, SELENOW, SELL, SEMA3B, SEMA3D, SEMA3F, SEMA3G, SEMA4B, SEMA4G, SEMA5A, SEMA5B, SEMA6A, SEMA6B, SENP1, SENP5, SEPHS2, SEPSECS, SEPTIN2, SEPTIN7,
SEPTIN9, SERHL2, SERINC5, SERP1, SERPINB6, SERTAD1, SERTAD2, SESN1, SETBP1, SETD1A, SETMAR, SF1, SF3A3, SF3B1, SFMBT2, SFPQ, SFR1, SFRP4, SFT2D3, SFXN5, SGK1, SGK3, SGMS2, SGPL1, SH2D6,
SH3BP5, SH3GL1, SH3GLB1, SH3KBP1, SH3RF2, SH3RF3, SHARPIN, SHB, SHKBP1, SHLD2, SHROOM1, SIAH2, SIDT2, SIK1, SIK2, SIRT4, SIRT5, SIRT7, SIVA1, SIX5, SKA2, SKAP2, SKIL, SLBP, SLC12A2,
SLC12A3, SLC12A5, SLC12A9, SLC14A2, SLC16A1, SLC16A11, SLC16A3, SLC17A5, SLC17A7, SLC18B1, SLC19A1, SLC20A2, SLC22A11, SLC22A23, SLC22A5, SLC25A1, SLC25A10, SLC25A17, SLC25A22, SLC25A28, SLC25A29, SLC25A3, SLC25A42, SLC25A45, SLC25A51,
SLC25A6, SLC26A2, SLC26A5, SLC26A6, SLC26A9, SLC27A1, SLC27A4, SLC27A5, SLC29A1, SLC29A3, SLC2A11, SLC2A13, SLC2A4, SLC30A1, SLC30A4, SLC30A5, SLC33A1, SLC33A2, SLC35B1, SLC35B2, SLC35E2B, SLC35E4, SLC36A1, SLC37A4, SLC38A2,
SLC38A9, SLC39A1, SLC39A13, SLC39A14, SLC39A8, SLC3A2, SLC43A2, SLC48A1, SLC49A3, SLC4A5, SLC4A8, SLC52A2, SLC52A3, SLC60A2, SLC61A1, SLC7A5, SLC7A6, SLC9A1, SLC9A7, SLC9D1, SLCO3A1, SLCO4A1, SLFN12L, SLFN5, SLIT2,
SLITRK3, SLX4, SMAD6, SMARCA4, SMARCC1, SMARCC2, SMARCD1, SMARCD2, SMCO4, SMIM12, SMIM13, SMIM14, SMIM29, SMIM5, SMIM8, SMOX, SMPD4, SMPDL3A, SMTN, SMURF2, SMYD3, SMYD5, SNAI1, SNAPC2, SNAPC4,
SNAPC5, SNCG, SNRNP25, SNRNP70, SNRPA1, SNRPC, SNRPD1, SNRPE, SNU13, SNX10, SNX11, SNX16, SNX18, SNX19, SNX22, SNX30, SOAT1, SOCS1, SOCS2, SOCS3, SOD1, SOD2, SORL1, SOS1, SOST,
SOX15, SOX21, SOX6, SOX7, SP2, SPAAR, SPACA6, SPAG7, SPAST, SPATA13, SPATA20, SPATA2L, SPDL1, SPECC1, SPECC1L, SPEF2, SPEG, SPG11, SPHK1, SPICE1, SPIDR, SPIN1, SPIN4, SPNS1, SPOCD1,
SPOCK1, SPOP, SPP1, SPR, SPRY2, SPRYD4, SPRYD7, SPSB2, SPTAN1, SPTB, SPTBN1, SPTBN4, SQSTM1, SRBD1, SRCIN1, SRD5A3, SREBF2, SREK1IP1, SRF, SRGAP1, SRI, SRM, SRP54, SRRM3, SRSF10,
SRSF3, SRSF4, SRSF5, SRXN1, SSBP2, SSBP4, SSC4D, SSH1, SSH2, ST18, ST3GAL1, ST3GAL5, ST6GALNAC2, ST7, ST8SIA1, STAG1, STAG2, STAM2, STAMBPL1, STAP2, STARD10, STARD13, STARD3, STARD3NL, STAT2,
STAT3, STAT6, STAU2, STEAP1, STEAP2, STIM1, STIP1, STK10, STK17A, STK3, STK31, STK35, STMP1, STOML1, STPG1, STRN4, STUM, STX16, STX3, STX6, STXBP3, STYK1, SUB1, SUCLA2, SUDS3,
SUFU, SUGP2, SUGT1, SULF2, SUMF2, SUOX, SUPT3H, SUPT4H1, SVIL, SYCE2, SYCE3, SYN3, SYNJ2, SYNM, SYNRG, SYS1, SYT17, SYT7, SYT8, TAB1, TACC1, TACC2, TACR2, TADA1, TADA2A,
TADA2B, TAF12, TAF15, TAF1B, TAF1C, TAF6L, TAF7, TAF8, TAFA3, TAGAP, TALDO1, TAMM41, TANGO2, TAP2, TAPBP, TARBP1, TARBP2, TARP, TATDN1, TATDN2, TAX1BP1, TBC1D1, TBC1D10B, TBC1D14, TBC1D20,
TBC1D24, TBC1D4, TBC1D5, TBC1D8, TBC1D9B, TBL2, TBL3, TBPL1, TBX1, TBX3, TBX6, TCAIM, TCERG1, TCF25, TCF3, TCF7, TCF7L1, TCP11, TCTN3, TDP1, TDP2, TDRD3, TDRD7, TEDC1, TEKT4,
TENT4A, TES, TESK1, TET3, TEX2, TEX261, TEX264, TEX48, TFAP2C, TFAP4, TFE3, TFEB, TFPT, TFRC, TGFA, TGFB1, TGFB1I1, TGFB3, TGM2, TH, THADA, THAP11, THAP12, THAP5, THAP6,
THBS1, THBS3, THEM4, THOP1, THPO, THRA, THRB, TIGAR, TIGD7, TIMCC, TIMM21, TIMM22, TIMM44, TIMM8B, TINF2, TIPARP, TJP3, TKFC, TLCD1, TLCD3B, TLCD4-RWDD3, TLE1, TLE6, TLK1, TLL2,
TLR5, TLR9, TM2D3, TM7SF2, TM7SF3, TMBIM1, TMBIM4, TMBIM6, TMC7, TMC8, TMCC2, TMCC3, TMED10, TMED2, TMEM106C, TMEM109, TMEM11, TMEM120A, TMEM121, TMEM121B, TMEM126B, TMEM135, TMEM141, TMEM14A, TMEM150C,
TMEM158, TMEM161A, TMEM170A, TMEM179B, TMEM184A, TMEM192, TMEM200B, TMEM201, TMEM219, TMEM230, TMEM242, TMEM255B, TMEM260, TMEM263, TMEM266, TMEM267, TMEM272, TMEM39B, TMEM41A, TMEM41B, TMEM44, TMEM50B, TMEM65, TMEM67, TMEM70,
TMEM92, TMEM95, TMEM98, TMPRSS2, TMPRSS3, TMPRSS9, TMSB10, TMTC1, TMTC2, TNFAIP3, TNFAIP8L2-SCNM1, TNFRSF12A, TNFRSF13C, TNFRSF19, TNFRSF21, TNFRSF8, TNIP2, TNK2, TNNI2, TNNT2, TNNT3, TNS1, TNS2, TNXB, TOB1,
TOB2, TOLLIP, TOM1, TOMM20L, TOMM22, TOMM40L, TOMM6, TOMM7, TONSL, TOP2A, TOPBP1, TOR2A, TOX, TP53BP1, TP53BP2, TP53I11, TP53I3, TP53INP2, TPBGL, TPD52L1, TPD52L2, TPGS1, TPH2, TPI1, TPM1,
TPRA1, TPST1, TPTE2, TRABD, TRABD2A, TRABD2B, TRADD, TRAF4, TRAF6, TRAM1, TRAPPC3, TRAPPC5, TREX1, TRIB1, TRIL, TRIM13, TRIM24, TRIM25, TRIM26, TRIM37, TRIM39, TRIM4, TRIM45, TRIM46, TRIM47,
TRIM5, TRIM50, TRIM58, TRIM65, TRMO, TRMT10C, TRPC3, TRPC4AP, TRPM5, TRRAP, TSC22D2, TSC22D3, TSEN2, TSFM, TSHR, TSLIG3C, TSPAN12, TSPAN16, TSPAN33, TSPAN4, TSPOAP1, TSR3, TSSC4, TTBK1, TTC19,
TTC21A, TTC21B, TTC23, TTC33, TTC39A, TTC5, TTC7B, TTC9B, TTL, TTLL1, TTLL12, TTLL4, TTPAL, TUBA1B, TUBB, TUBB2A, TUBB4B, TUBGCP6, TUFM, TUG1, TULP3, TUT1, TWSG1, TXNDC11, TYK2,
TYMP, TYRO3, TYSND1, TYW1B, TYW2, U2AF1, U2AF2, UBA1, UBA52, UBA6, UBALD1, UBALD2, UBC, UBE2E2, UBE2E3, UBE2I, UBE2L6, UBE2O, UBE2Q1, UBE2Z, UBE3A, UBE3B, UBE3D, UBE4B, UBQLN4,
UBR5, UBTD2, UBTF, UGGT2, UGT1A5, UHRF1, ULBP3, ULK2, ULK3, UNC13D, UNC45A, UNC50, UNC5B, UNC80, UNK, UPB1, UPF1, UPK2, UQCC2, UQCC5, UQCR11, UQCRB, UQCRC1, UROD, USB1,
USE1, USF2, USH1G, USO1, USP12, USP13, USP15, USP22, USP25, USP3, USP36, USP39, USP4, USP49, USP5, USP53, USP54, UST, UTP25, UTP3, UTP6, VAMP1, VARS1, VARS2, VASP,
VCF2, VCP, VDAC3, VEGFA, VIPR1, VIRMA, VPS13C, VPS13D, VPS18, VPS26A, VPS28, VPS33A, VPS35L, VPS36, VPS37A, VPS37C, VPS37D, VPS4A, VPS51, VPS72, VPS8, VSIG10L, VSTM2L, VTA1, VXN,
WASF1, WBP2, WDR1, WDR18, WDR25, WDR35, WDR38, WDR41, WDR43, WDR45B, WDR48, WDR5, WDR6, WDR70, WDR73, WDR74, WDR81, WDR89, WDR90, WDR91, WHAMM, WIF1, WIPF2, WIZ, WNK1,
WNT1, WNT11, WNT2B, WNT7B, WNT9A, WRAP53, WRNIP1, WWOX, WWP1, XBP1, XKR8, XPNPEP1, XPNPEP3, XPO1, XPO7, XPOT, XRCC3, XRCC5, XTBD1, XXYLT1, XYLB, YAF2, YARS2, YBEY, YBX2,
YDJC, YEATS2, YEATS4, YIF1A, YJU2, YLPM1, YOD1, YPEL1, YPEL3, YTHDF2, YWHAG, YWHAZ, YY1, ZAR1L, ZBBX, ZBP1, ZBTB14, ZBTB16, ZBTB2, ZBTB20, ZBTB22, ZBTB34, ZBTB39, ZBTB45, ZBTB49,
ZBTB7A, ZBTB7B, ZC3H10, ZC3H6, ZC3H7A, ZCCHC4, ZCWPW1, ZDHHC18, ZDHHC2, ZDHHC22, ZFAND2B, ZFAND3, ZFAND4, ZFAND6, ZFP64, ZFP90, ZFP91, ZFY, ZFYVE9, ZHX2, ZIM2, ZKSCAN2, ZKSCAN5, ZMIZ2, ZMYM2,
ZMYM5, ZMYND10, ZMYND11, ZMYND19, ZNF114, ZNF133, ZNF138, ZNF140, ZNF141, ZNF143, ZNF185, ZNF20, ZNF212, ZNF219, ZNF25, ZNF250, ZNF256, ZNF263, ZNF266, ZNF268, ZNF274, ZNF280B, ZNF282, ZNF3, ZNF329,
ZNF335, ZNF34, ZNF341, ZNF343, ZNF354A, ZNF383, ZNF384, ZNF395, ZNF423, ZNF425, ZNF433, ZNF440, ZNF462, ZNF48, ZNF491, ZNF502, ZNF503, ZNF511, ZNF554, ZNF555, ZNF568, ZNF570, ZNF574, ZNF575, ZNF582,
ZNF587, ZNF589, ZNF593, ZNF598, ZNF616, ZNF626, ZNF628, ZNF638, ZNF639, ZNF668, ZNF669, ZNF672, ZNF687, ZNF692, ZNF696, ZNF7, ZNF700, ZNF703, ZNF706, ZNF717, ZNF746, ZNF763, ZNF768, ZNF770, ZNF775,
ZNF778, ZNF783, ZNF786, ZNF800, ZNF808, ZNF814, ZNF821, ZNF839, ZNF843, ZNF844, ZNF879, ZNHIT2, ZNRF1, ZNRF2, ZPBP, ZRANB2, ZSCAN10, ZSCAN20, ZSCAN21, ZSCAN25, ZSCAN31, ZSWIM4, ZXDC, ZZZ3
